Organism: Danio rerio
Source: FishEnrichr library Phenotype GeneRIF Predicted zscore
Set type: genes predicted for the term from their co-expression with genes already linked to it

Genes (83):
- igf2bp1 (insulin like growth factor 2 mRNA binding protein 1)
- id1 (inhibitor of DNA binding 1, HLH protein)
- smarcc1a (SWI/SNF related BAF chromatin remodeling complex subunit C1a)
- ephb4b (eph receptor B4b)
- dvl2 (dishevelled segment polarity protein 2)
- lamb1a (laminin subunit beta 1a)
- rarab (retinoic acid receptor, alpha b)
- cdk2 (cyclin dependent kinase 2)
- elavl1a (ELAV like RNA binding protein 1a)
- sall4 (spalt-like transcription factor 4)
- hoxb4a (homeobox B4a)
- ruvbl2 (RuvB-like AAA ATPase 2)
- nucleolin (nucleolin multifunctional protein)
- cyp2aa9 (cytochrome P450, family 2, subfamily AA, polypeptide 9)
- plod1a (procollagen-lysine, 2-oxoglutarate 5-dioxygenase 1a)
- znf503 (zinc finger protein 503)
- gpc4 (glypican 4)
- ncaph (non-SMC condensin I complex, subunit H)
- krt8 (keratin 8)
- ctcf (CCCTC-binding factor (zinc finger protein))
- ptch2 (patched 2)
- vangl2 (VANGL planar cell polarity protein 2)
- havcr1 (hepatitis A virus cellular receptor 1)
- ctnnb2 (catenin, beta 2)
- akt2 (AKT serine/threonine kinase 2)
- fzd7b (frizzled class receptor 7b)
- sae1 (SUMO1 activating enzyme subunit 1)
- mespaa (mesoderm posterior aa)
- yap1 (Yes1 associated transcriptional regulator)
- smo (smoothened, frizzled class receptor)
- fbl (fibrillarin rRNA 2'-O-methyltransferase)
- cdc25b (cell division cycle 25B)
- crabp2b (cellular retinoic acid binding protein 2, b)
- nusap1 (nucleolar and spindle associated protein 1)
- tcf7l1a (transcription factor 7 like 1a)
- frem1b (Fras1 related extracellular matrix 1b)
- lama1 (laminin subunit alpha 1)
- wnt5b (wingless-type MMTV integration site family, member 5b)
- ybx1 (Y box binding protein 1)
- ror2 (receptor tyrosine kinase-like orphan receptor 2)
- gli2b (GLI family zinc finger 2b)
- wls (Wnt ligand secretion mediator)
- alcamb (activated leukocyte cell adhesion molecule b)
- hoxb1a (homeobox B1a)
- hcfc1a (host cell factor C1a)
- fzd7a (frizzled class receptor 7a)
- mpeg1.1 (macrophage expressed 1, tandem duplicate 1)
- hdac1 (histone deacetylase 1)
- sulf1 (sulfatase 1)
- arf1 (ARF GTPase 1)
- lfng (LFNG O-fucosylpeptide 3-beta-N-acetylglucosaminyltransferase)
- esco2 (establishment of sister chromatid cohesion N-acetyltransferase 2)
- prim1 (DNA primase subunit 1)
- ddx39ab (DExD-box helicase 39Ab)
- meis3 (myeloid ecotropic viral integration site 3)
- srgap2 (SLIT-ROBO Rho GTPase activating protein 2)
- cyp17a1 (cytochrome P450 family 17 subfamily A member 1)
- rbmx (RNA binding motif protein X-linked)
- fzd2 (frizzled class receptor 2)
- ttk (ttk protein kinase)
- pard6gb (par-6 family cell polarity regulator gamma b)
- rad21a (RAD21 cohesin complex component a)
- cdc6 (cell division cycle 6 homolog (S. cerevisiae))
- smarca4a (SWI/SNF related BAF chromatin remodeling complex subunit ATPase 4a)
- dld (deltaD)
- rac1a (Rac family small GTPase 1a)
- actl6a (actin like 6A)
- myod1 (myogenic differentiation 1)
- etv4 (ETS variant transcription factor 4)
- ajuba (ajuba LIM protein)
- smad5 (SMAD family member 5)
- gna13a (G protein subunit alpha 13a)
- ssrp1a (structure specific recognition protein 1a)
- tp53 (tumor protein p53)
- cers2b (ceramide synthase 2b)
- ctnna1 (catenin alpha 1)
- dock1 (dedicator of cytokinesis 1)
- cnot8 (CCR4-NOT transcription complex, subunit 8)
- disc1 (DISC1 scaffold protein)
- snai1a (snail family zinc finger 1a)
- six1b (SIX homeobox 1b)
- gspt1l (G1 to S phase transition 1, like)
- selenoh (selenoprotein H)

Gene list: protein localization to synapse
